# GGGGAGG

Organism: Homo sapiens
Source: miEAA, miRBase Seed family mature

microRNAs (1):
- hsa-miR-6825-5p
